Organism: Arabidopsis thaliana
Source: Gene Ontology annotations
Aspect: biological process
Evidence codes: IBA biological aspect of ancestor; IEA electronic annotation; IGI genetic interaction; IMP mutant phenotype

Genes annotated directly (24):
- AIL7 (AINTEGUMENTA-like 7): acts upstream of or within, IGI with ANT, AIL6 PMID:22380923 | involved in, IBA
- BARD1 (breast cancer associated RING 1): involved in, IMP PMID:16957774
- RR1 (response regulator 1): acts upstream of or within, IGI with RR12, RR10 PMID:28576846
- ANT (Integrase-type DNA-binding superfamily protein): acts upstream of or within, IGI with AIL6, AIL7 PMID:22380923 | involved in, IBA
- DCL4 (dicer-like 4): involved in, IEA
- RING1B (RING 1B): involved in, IMP PMID:19097900
- CCS52A2 (cell cycle switch protein 52 A2): acts upstream of or within, IMP PMID:22873486
- AIL6 (AINTEGUMENTA-like 6): acts upstream of or within, IGI with ANT, AIL7 PMID:22380923 | involved in, IBA
- SHA1 (RING/FYVE/PHD zinc finger superfamily protein): acts upstream of or within, IMP PMID:17461786
- CHR23 (homeotic protein regulator): involved in, IMP PMID:23062007; IEA
- AT3G28690 (Protein kinase superfamily protein): acts upstream of or within, IMP PMID:34935965
- OBE2 (potyvirus VPg interacting protein (DUF1423)): acts upstream of or within, IGI with OBE1 PMID:18403411
- AIL5 (AINTEGUMENTA-like 5): involved in, IBA
- AT3G01300 (Protein kinase superfamily protein): acts upstream of or within, IMP PMID:34935965
- RAPTOR2 (regulatory-associated protein of TOR 2 (RAPTOR2)): acts upstream of or within, IGI with RAPTOR1 PMID:15845148 | involved in, IEA
- ATCHR12 (SNF2/Brahma-type chromatin-remodeling protein CHR12): involved in, IMP PMID:23062007; IEA
- RAPTOR1 (Regulatory-associated protein of TOR 1): acts upstream of or within, IMP PMID:15845148 | involved in, IEA
- AT5G15080 (Protein kinase superfamily protein): acts upstream of or within, IMP PMID:34935965
- OBE1 (potyvirus VPg interacting protein (DUF1423)): acts upstream of or within, IGI with OBE2 PMID:18403411
- RR10 (response regulator 10): acts upstream of or within, IGI with RR12, RR1 PMID:28576846 | involved in, IEA
- RING1A (RING 1A): involved in, IMP PMID:19097900
- ALDH5F1 (aldehyde dehydrogenase 5F1): involved in, IMP PMID:21690177
- LSH3 (LIGHT-DEPENDENT SHORT HYPOCOTYLS-like protein (DUF640)): involved in, IMP PMID:21245300
- RR12 (response regulator 12): acts upstream of or within, IGI with RR1, RR10 PMID:28576846 | involved in, IEA

GO term: maintenance of shoot apical meristem identity
The process in which an organism retains a population of shoot apical meristem cells, preventing the commitment of all stem cell progeny to a differentiated cell fate.
Identifier: GO:0010492
Parent terms: is a maintenance of meristem identity
